# histone serotonyltransferase activity

Organism: Gallus gallus
Source: Gene Ontology annotations
Aspect: molecular function
Evidence codes: IEA electronic annotation; ISS sequence or structural similarity

Catalysis of the reaction: L-glutaminyl-[histone] + serotonin = 5-serotonyl-L-glutamyl-[histone] + NH4+.

Genes annotated directly (1):
- TGM2 (transglutaminase 2): enables, IEA; ISS

Identifier: GO:0120295
Parent terms: is a peptide serotonyltransferase activity; is a histone modifying activity
